Organism: Schizosaccharomyces pombe
Source: PomBase single-locus phenotype annotations

Genes whose perturbation gives this phenotype (2):
- rgf1 (RhoGEF family guanine nucleotide exchange factor Rgf1): rgf1deltaPH (partial_amino_acid_deletion, Knockdown, Other) PMID:39509469
- spn2 (septin spn2): spn2-4Q (unknown, Not assayed or wild type, Other) PMID:20123972

Phenotype: decreased phosphatidylinositol-4-phosphate binding
A molecular function phenotype in which occurrence of phosphatidylinositol-4-phosphate binding by a gene product (usually a protein) in a mutant is decreased. The affected gene product may be encoded by the mutated gene, or by a different gene.
Identifier: FYPO:0006776
Synonyms: decreased phosphatidylinositol 4-phosphate binding; decreased PtdIns-4-P binding; reduced phosphatidylinositol-4-phosphate binding
Parent terms: is a abnormal molecular function; is a binding phenotype
